PD0332991
Homo sapiens, Harmonizome dataset LINCS KinomeScan Kinase Inhibitor Targets

Set type: small molecule
Association: kinase-small molecule associations by percent inhibition of kinase by small molecule
Measurement: chemical bioactivity

Genes (45):
- CSNK2A1 (casein kinase 2 alpha 1)
- HIPK1 (homeodomain interacting protein kinase 1)
- CDK16 (cyclin dependent kinase 16)
- HIPK2 (homeodomain interacting protein kinase 2)
- CLK2 (CDC like kinase 2)
- DAPK3 (death associated protein kinase 3)
- CSNK2A2 (casein kinase 2 alpha 2)
- MAPK7 (mitogen-activated protein kinase 7)
- IRAK1 (interleukin 1 receptor associated kinase 1)
- NUAK2 (NUAK family kinase 2)
- CDKL5 (cyclin dependent kinase like 5)
- CLK1 (CDC like kinase 1)
- SLK (STE20 like kinase)
- CLK4 (CDC like kinase 4)
- HIPK3 (homeodomain interacting protein kinase 3)
- DAPK1 (death associated protein kinase 1)
- DAPK2 (death associated protein kinase 2)
- CDK17 (cyclin dependent kinase 17)
- DCLK2 (doublecortin like kinase 2)
- DCLK1 (doublecortin like kinase 1)
- ULK1 (unc-51 like autophagy activating kinase 1)
- DYRK1B (dual specificity tyrosine phosphorylation regulated kinase 1B)
- CAMK2A (calcium/calmodulin dependent protein kinase II alpha)
- CIT (citron rho-interacting serine/threonine kinase)
- STK16 (serine/threonine kinase 16)
- MAP3K3 (mitogen-activated protein kinase kinase kinase 3)
- CAMK2B (calcium/calmodulin dependent protein kinase II beta)
- GAK (cyclin G associated kinase)
- MAST1 (microtubule associated serine/threonine kinase 1)
- CDK14 (cyclin dependent kinase 14)
- PHKG2 (phosphorylase kinase catalytic subunit gamma 2)
- DYRK2 (dual specificity tyrosine phosphorylation regulated kinase 2)
- HIPK4 (homeodomain interacting protein kinase 4)
- NTRK1 (neurotrophic receptor tyrosine kinase 1)
- CDKL2 (cyclin dependent kinase like 2)
- STK39 (serine/threonine kinase 39)
- CAMK1D (calcium/calmodulin dependent protein kinase ID)
- PIK3CB (phosphatidylinositol-4,5-bisphosphate 3-kinase catalytic subunit beta)
- MINK1 (misshapen like kinase 1)
- TSSK1B (testis specific serine kinase 1B)
- MARK3 (microtubule affinity regulating kinase 3)
- TAOK3 (TAO kinase 3)
- PLK1 (polo like kinase 1)
- MAPK15 (mitogen-activated protein kinase 15)
- DCLK3 (doublecortin like kinase 3)
